Organism: Homo sapiens
Source: Enrichr library HuBMAP ASCT plus B augmented w RNAseq Coexpression
Set type: marker genes of a cell type
Resource: https://hubmapconsortium.github.io/ccf-asct-reporter/

Genes (100):
AIF1 C1QA C1QB C1QC CCL14 CCL19 CCL21 CD34 CD4 CD93 CLEC10A CPA3 CSF2RB CTSG ERG F13A1 FCER1A FCGR3A FGL2 FOLR2 FPR3 GIMAP6 GIMAP8 HBB HDC
HLA-DPA1 HLA-DPB1 HLA-DRA HPGDS IGHA1 IGHA2 IGHG1 IGHG2 IGHG3 IGHV1-18 IGHV2-5 IGHV3-11 IGHV3-15 IGHV3-21 IGHV3-23 IGHV3-30 IGHV3-48 IGHV3-7 IGHV3-74 IGHV4-59 IGHV5-51 IGKC IGKV1-12 IGKV1-16 IGKV1-17
IGKV1-5 IGKV1-6 IGKV1-9 IGKV1D-39 IGKV2-24 IGKV2-30 IGKV3-11 IGKV3-15 IGKV3-20 IGKV4-1 IGLC1 IGLC2 IGLC3 IGLV1-40 IGLV1-44 IGLV1-47 IGLV2-11 IGLV2-8 IGLV3-1 IGLV3-19 IGLV3-21 IGLV3-25 IRAK3 JCHAIN KIT
LCP2 LTF LYVE1 LYZ MMRN1 MPEG1 MRC1 MS4A2 MS4A4A MS4A6A P2RY14 PECAM1 PLVAP SELP SIGLEC1 SIGLEC6 SLC40A1 STAB1 TMEM176B TPSAB1 TPSB2 TPSD1 TYROBP VSIG4 VWF

Gene list: Tissue Resident Mucosal Type Mast Cell (id:605)
